Organism: Homo sapiens
Source: Enrichr library huMAP
Set type: proteins that physically interact with the named protein or belong to its complex
Resource: http://proteincomplexes.org/

Genes (22):
- RPS3 (ribosomal protein S3)
- RPL13 (ribosomal protein L13)
- RPS4X (ribosomal protein S4 X-linked)
- RPL27A (ribosomal protein L27a)
- RPS27 (ribosomal protein S27)
- FBL (fibrillarin rRNA 2'-O-methyltransferase)
- RPS15 (ribosomal protein S15)
- RPS20 (ribosomal protein S20)
- RPS5 (ribosomal protein S5)
- RPL26 (ribosomal protein L26)
- RPS25 (ribosomal protein S25)
- RPS3A (ribosomal protein S3A)
- RPL7 (ribosomal protein L7)
- PES1 (pescadillo ribosomal biogenesis factor 1)
- RPS15A (ribosomal protein S15a)
- RPS8 (ribosomal protein S8)
- RPL37 (ribosomal protein L37)
- RPS27A (ribosomal protein S27a)
- RPL34 (ribosomal protein L34)
- RPLP2 (ribosomal protein lateral stalk subunit P2)
- RPS7 (ribosomal protein S7)
- RPL26L1 (ribosomal protein L26 like 1)

Set: UBA52
